Relations of Homo sapiens FNDC11 in curated interaction databases, through Pathway Commons

FNDC11 interacts with ACACA (IntAct/BioGRID) [PMID 26186194, 28514442]; AKR7A3 (IntAct/BioGRID) [PMID 28514442, 33961781]; AP1B1 (IntAct/BioGRID) [PMID 32296183]; ARL5B (IntAct/BioGRID) [PMID 32296183]; CALCOCO2 (IntAct/BioGRID/HPRD) [PMID 16189514, 25416956]; CCDC102B (IntAct/BioGRID) [PMID 25416956]; CCDC85B (IntAct/BioGRID/HPRD) [PMID 16189514]; CCT2 (BioGRID) [PMID 33961781]; CCT3 (BioGRID) [PMID 33961781]; CCT4 (BioGRID) [PMID 33961781]; CCT5 (BioGRID) [PMID 33961781]; CCT6A (BioGRID) [PMID 33961781]; CCT7 (BioGRID) [PMID 33961781]; CDA (IntAct/BioGRID) [PMID 25416956, 32296183]; CDCA4 (IntAct/BioGRID) [PMID 32296183]; CDK7 (BioGRID) [PMID 36042349]; CDKN1A (IntAct/BioGRID) [PMID 32296183]; CELSR2 (BioGRID) [PMID 33961781]; CERCAM (IntAct/BioGRID) [PMID 32296183]; CINP (IntAct/BioGRID) [PMID 32296183]; COG6 (IntAct/BioGRID) [PMID 32296183]; EMB (IntAct/BioGRID) [PMID 26186194, 28514442, 33961781]; EMG1 (HPRD) [PMID 16189514]; FAM9B (IntAct/BioGRID) [PMID 25416956]; GIT1 (BioGRID) [PMID 33961781].
FNDC11 interacts with GOLGA2 (IntAct/BioGRID) [PMID 25416956]; GPBP1 (IntAct/BioGRID) [PMID 25416956, 29892012, 31515488, 32296183]; HERC1 (BioGRID) [PMID 33961781]; HGS (IntAct/BioGRID) [PMID 32296183]; HMBOX1 (IntAct/BioGRID) [PMID 25416956]; HOGA1 (BioGRID) [PMID 33961781]; HSPA8 (BioGRID) [PMID 33961781]; ID2 (IntAct/BioGRID) [PMID 32296183]; KRT34 (IntAct/BioGRID) [PMID 32296183]; KRT40 (IntAct/BioGRID) [PMID 25416956]; KRTAP19-6 (IntAct/BioGRID) [PMID 32296183]; LZTS2 (IntAct/BioGRID) [PMID 25416956]; MAGEA12 (IntAct/BioGRID) [PMID 25416956, 32296183]; MALT1 (BioGRID) [PMID 33961781]; MDFI (IntAct/BioGRID) [PMID 25416956]; MGAT5B (BioGRID) [PMID 25416956]; MIS18A (IntAct/BioGRID) [PMID 32296183]; MTUS2 (IntAct/BioGRID) [PMID 25416956]; PDLIM7 (IntAct/BioGRID) [PMID 16189514]; PECR (BioGRID) [PMID 33961781]; PSMA1 (IntAct/BioGRID) [PMID 32296183]; RBPMS (IntAct/BioGRID) [PMID 25416956]; REL (IntAct/BioGRID) [PMID 25416956]; RHOT2 (BioGRID) [PMID 33961781]; RMDN3 (BioGRID) [PMID 33961781].
FNDC11 interacts with RNF125 (BioGRID) [PMID 32296183]; SCNM1 (IntAct/BioGRID) [PMID 32296183]; SERTAD1 (IntAct/BioGRID) [PMID 32296183]; SMN1 (IntAct/BioGRID) [PMID 32296183]; SMN2 (IntAct/BioGRID) [PMID 32296183]; SORBS3 (IntAct/BioGRID) [PMID 32296183]; SSX2IP (IntAct/BioGRID) [PMID 25416956]; STXBP4 (IntAct/BioGRID) [PMID 26186194, 28514442, 33961781]; TCP1 (BioGRID) [PMID 33961781]; TRAF2 (IntAct/BioGRID) [PMID 21516116]; TRIM27 (IntAct/BioGRID) [PMID 21516116, 25416956]; UBQLN2 (IntAct/BioGRID) [PMID 32296183]; ZBED1 (IntAct/BioGRID) [PMID 32296183]; ZNF48 (IntAct/BioGRID) [PMID 32296183]; ZNRD2 (IntAct/BioGRID/HPRD) [PMID 16189514]; ZRANB1 (IntAct/BioGRID) [PMID 32296183].